Organism: Homo sapiens
Source: DisGeNET, curated associations
Class: Disease or Syndrome

Associated genes (4):
- EYA1 (EYA transcriptional coactivator and phosphatase 1): score 0.71; CTD, GENOMICS_ENGLAND, UNIPROT; 9 papers
- SIX1 (SIX homeobox 1): score 0.40; CTD; 0 papers
- TFAP2A (transcription factor AP-2 alpha): score 0.30; CTD; 1 papers
- SIX5 (SIX homeobox 5): score 0.30; CTD; 0 papers

Disease: Branchiootorenal Syndrome 1
UMLS: C4551702
